Organism: Homo sapiens
Source: miEAA, GO Annotations indirect mature

microRNAs (30):
- hsa-miR-1-3p
- hsa-miR-1255b-5p
- hsa-miR-1255a
- hsa-miR-103a-3p
- hsa-miR-4638-5p
- hsa-miR-15a-5p
- hsa-miR-8079
- hsa-miR-15b-5p
- hsa-miR-6838-5p
- hsa-miR-2110
- hsa-miR-6780b-5p
- hsa-miR-6840-3p
- hsa-miR-4468
- hsa-miR-4725-3p
- hsa-miR-16-5p
- hsa-miR-424-5p
- hsa-miR-615-3p
- hsa-miR-640
- hsa-miR-6790-3p
- hsa-miR-195-5p
- hsa-miR-3605-5p
- hsa-miR-1245a
- hsa-miR-497-5p
- hsa-miR-4765
- hsa-miR-6894-5p
- hsa-miR-6077
- hsa-miR-6821-3p
- hsa-miR-107
- hsa-miR-335-5p
- hsa-miR-4271

microRNA set: aldehyde catabolic process (GO:0046185)
